# fused phalanges

Organism: Mus musculus
Source: Mouse Genome Informatics, Mammalian Phenotype annotations of single-gene genotypes

anomaly of the long bones of the digits resulting in some or all the bones being joined together

Genes whose perturbation gives this phenotype (20):
- Bmpr1b (bone morphogenetic protein receptor, type 1B): Bmpr1b<tm1Kml>/Bmpr1b<tm1Kml> PMID:10631182
- dde: dde/dde
- En1 (engrailed 1): En1<tm5(en)Alj>/En1<tm5(en)Alj> PMID:8684466
- Fanci (Fanconi anemia, complementation group I): Fanci<tm1.1Itl>/Fanci<tm1.1Itl> PMID:31219578
- Fbn2 (fibrillin 2): Fbn2<mz>/Fbn2<mz> PMID:20161761; Fbn2<fp-4J>/Fbn2<fp-4J>
- Fmn1 (formin 1): Fmn1<ld-TgHD>/Fmn1<ld-TgHD> PMID:2997621
- Frem2 (Fras1 related extracellular matrix protein 2): Frem2<ne>/Frem2<ne>
- Fstl1 (follistatin-like 1): Fstl1<tm1.2Mvdh>/Fstl1<tm1.2Mvdh> PMID:21826198; Fstl1<tm2.1(cre/ERT2)Mvdh>/Fstl1<tm2.1(cre/ERT2)Mvdh> PMID:21826198
- Gdf5 (growth differentiation factor 5): Gdf5<bp-3J>/Gdf5<bp-3J> PMID:8145850; Gdf5<bp-J>/Gdf5<bp-J> PMID:10631182; Gdf5<bp-4J>/Gdf5<bp-4J>
- Hdlk: Hdlk/Hdlk<+>
- Irf6 (interferon regulatory factor 6): Irf6<clft1>/Irf6<clft1> PMID:20196077
- Jag2 (jagged 2): Jag2<sm>/Jag2<sm>
- Lrp4 (low density lipoprotein receptor-related protein 4): Lrp4<mdig-3J>/Lrp4<mdig-3J>
- m8Anu: m8Anu/m8Anu PMID:23469164
- Mp (micropinna microphthalmia): Mp/Mp PMID:24348270
- Myo10 (myosin X): Myo10<m1J>/Myo10<m1J>; Myo10<tm2(KOMP)Wtsi>/Myo10<tm2(KOMP)Wtsi>
- Pitx1 (paired-like homeodomain transcription factor 1): Pitx1<em1(IMPC)Wtsi>/Pitx1<+>
- Porcn (porcupine O-acyltransferase): Porcn<Gt(CSD256)Byg>/Y PMID:22412863; Porcn<tm1Vdv>/Porcn<+> PMID:22412863; Porcn<tm1Vdv>/Y PMID:22412863
- Scube3 (signal peptide, CUB domain, EGF-like 3): Scube3<m1Mhda>/Scube3<m1Mhda> PMID:27815347
- Wnt7a (WNT family member 7A): Wnt7a<px-2J>/Wnt7a<px-2J>

Identifier: MP:0008730
Synonyms: fusion of phalanges; phalanges fusion
Parent terms: is a syndactyly; is a abnormal phalanx morphology
